# positive regulation of transcription initiation by RNA polymerase II (GO:0060261)

Organism: Mus musculus
Source: miEAA, GO Annotations indirect mature

microRNAs (104):
mmu-miR-669f-3p, mmu-miR-1192, mmu-miR-466m-3p, mmu-miR-3073a-3p, mmu-miR-544-3p, mmu-miR-466q, mmu-miR-3473d, mmu-miR-3102-3p, mmu-miR-669e-5p, mmu-miR-181a-5p, mmu-miR-34c-5p, mmu-miR-431-5p, mmu-miR-1955-5p, mmu-miR-124-3p, mmu-miR-449c-5p, mmu-miR-449b, mmu-miR-1971, mmu-miR-146a-5p, mmu-miR-466o-3p, mmu-miR-5133, mmu-miR-3085-3p, mmu-miR-706, mmu-miR-804, mmu-miR-467g, mmu-miR-125b-1-3p,
mmu-miR-470-5p, mmu-miR-425-5p, mmu-miR-26a-5p, mmu-miR-466a-3p, mmu-miR-669c-3p, mmu-miR-466e-3p, mmu-miR-1946a, mmu-miR-146b-5p, mmu-miR-674-5p, mmu-miR-363-5p, mmu-miR-335-3p, mmu-miR-17-5p, mmu-miR-297b-3p, mmu-miR-19b-3p, mmu-miR-669m-3p, mmu-miR-150-5p, mmu-miR-129-2-3p, mmu-miR-1a-3p, mmu-miR-450b-5p, mmu-miR-665-3p, mmu-miR-122-5p, mmu-miR-876-5p, mmu-miR-3089-5p, mmu-miR-30e-5p, mmu-miR-10b-5p,
mmu-miR-742-3p, mmu-miR-24-3p, mmu-miR-3064-5p, mmu-miR-3065-5p, mmu-miR-133a-3p, mmu-miR-149-5p, mmu-miR-339-5p, mmu-miR-802-5p, mmu-miR-5114, mmu-miR-5098, mmu-miR-340-5p, mmu-miR-362-3p, mmu-miR-467f, mmu-let-7c-5p, mmu-miR-5135, mmu-miR-3475-3p, mmu-miR-129-1-3p, mmu-miR-709, mmu-miR-451a, mmu-miR-5134-5p, mmu-miR-34a-5p, mmu-miR-669b-5p, mmu-miR-495-3p, mmu-miR-3069-5p, mmu-miR-3082-5p,
mmu-miR-34b-5p, mmu-miR-298-5p, mmu-miR-466f-3p, mmu-miR-10a-5p, mmu-miR-3057-3p, mmu-miR-466d-3p, mmu-miR-378a-3p, mmu-miR-124-5p, mmu-miR-466l-3p, mmu-miR-1195, mmu-miR-1981-5p, mmu-miR-449a-5p, mmu-miR-3961, mmu-let-7b-5p, mmu-miR-323-3p, mmu-miR-5101, mmu-miR-3470a, mmu-miR-466n-3p, mmu-miR-290b-5p, mmu-miR-3110-5p, mmu-miR-5125, mmu-miR-1954, mmu-miR-188-3p, mmu-miR-1896, mmu-miR-546,
mmu-miR-329-3p, mmu-miR-1199-5p, mmu-miR-3093-5p, mmu-miR-129-5p
